CEBPB (CCAAT enhancer binding protein beta)
Homo sapiens, ChEA3 tissue library, other lower GI

Content: genes co-expressed with the factor in samples of this tissue

Co-expressed genes (300):
LMNA, C11orf96, FAM20C, TNFRSF1A, JUNB, TUBB6, CEBPD, ADGRE5, RELB, CCL2, MEIS3, BCL3, METRNL, SIPA1, PDLIM7, EHD1, JUND, PIM1, TNXB, CSF1, TPM2, VWA1, SLC15A3, PER1, ADAMTS4,
ITPKC, HELZ2, MMP19, LIMS2, PLEKHO1, CST3, UBXN6, SOCS3, KDM6B, OAZ1, PPP1R15A, HIC1, CCDC85B, PSD, SSBP4, TRIM47, NECTIN2, MRGPRF, ZFP36, C1QTNF5, CBX6, NINJ1, DUSP1, ARID5A, GNAI2,
NFKBIA, TAMALIN, SRPX, EMP1, RIN3, RARA, BRI3, NFKB2, CLEC3B, CCN1, C1QTNF1, TIMP1, GRK6, KLF2, VSIR, PLAC9, DAPK3, VEGFB, B4GALT2, IER5, NLRP1, PPP1R18, SH3GL1, ZNF358, SCYL1,
THEMIS2, PALM, CSK, BIN1, PODN, RRAS, NELFB, MGP, FAM89B, BMP1, S100A6, DPT, MYO9B, EGR1, ANXA6, COPZ2, ZYX, TGFB1I1, NOTCH3, DLGAP4, ACVRL1, EFEMP2, ICAM1, FOSB, NSMF,
CHPF2, TSPAN4, PDLIM4, GFPT2, AEBP1, GSDMD, SART1, CFD, IGFBP6, ENG, GYPC, MAP7D1, MYADM, COL6A2, NAB2, SAMD11, CSRNP1, SMTN, CDIPT, SNX21, PPP1R14B, EML3, PKIG, ITPKB, VPS16,
ZNF385A, NR4A1, PKN1, RNH1, RAB3IL1, SBNO2, JDP2, GPC1, DNPEP, PLAUR, AOC3, ABTB1, TAGLN, HAUS7, AP2A1, COLGALT1, FCGR2A, EMP3, SRF, SLC39A13, STMN3, GLIPR2, MGAT1, HSPB8, FXYD5,
PLAU, PIM3, MYO1C, TUBB2A, PLPPR2, NENF, CAVIN1, RIPOR3, CARD19, PLEKHM2, TAPBP, TEAD3, CYB5R3, MARVELD1, NUMBL, GSN, VKORC1, GEM, IL10RB, OTUD5, MYL9, GRINA, MIDN, P3H3, TNFRSF1B,
TRIR, RGMA, IRF1, CSNK1G2, FHOD1, CDC42EP1, ZNF703, CAV1, FKBP8, LMF2, CYBC1, TUBB3, CYB561A3, FBLIM1, RHOB, MAF1, SCARF2, PCSK7, SLC39A1, LRRC8A, C2, EMD, MAFB, NXN, EBF4,
PPP1R14A, ZC3H3, INAFM1, LSP1, CTSG, OAF, CENPB, SRM, PTGES, COL5A3, SHISA5, FERMT3, MYC, UBE2M, IFRD2, SERPINE1, SSC5D, PTMS, IMPDH1, TNFAIP3, ATF3, BCAR1, PLXNB3, PNPLA6, MXD4,
TSC22D4, NCKAP5L, LIMD2, OGFR, TMEM250, NKD2, NDN, HOXC8, GUK1, MAPKAPK2, DUSP8, CLTB, BDKRB1, NAGLU, HOMER3, CXCL2, JUN, RP11-761N21.2, PLEKHO2, TMEM115, CNN2, PPM1F, AIP, WNT4, CD99,
PPP1R12C, CXXC5, THY1, MAP3K6, PKD1, RAB34, SLC66A2, HDAC5, PSMB10, LTBP3, RHBDF1, FADS3, SPI1, ARPC4, RGS16, IFFO1, APBB1, SLC27A3, RASA4, MXRA8, USF2, CDR2L, TAGLN2, GRAMD1A, IKBKG,
TLE5, PDLIM1, GNB2, KLHDC3, NRXN2, ATG2A, RARRES2, PCDHGC3, CDC42EP2, TRAF7, ATF4, SIGMAR1, MCRIP1, SERPINH1, ADAMTSL4, ABHD17A, ULK1, CTB-63M22.1, REXO1, EHD2, CALHM2, NFATC1, MLXIP, CD63, MAN2B1
